CDKN1B (cyclin dependent kinase inhibitor 1B)
Homo sapiens, ChIP-Atlas target genes

Method: ChIP-seq peaks within 1 kb of the transcription start site, averaged over public experiments; at most 1,000 genes are listed

Genes ranked by mean peak score (1000):
RBM17, LSM11, MED23, DHX8, ATP5MC2, FBXO34, COXFA4L3, RFX7, MTERF1, COMTD1, ACBD4, SCAND1, DENR, EPHB3, PPARD, TMEM170A, KDM3B, ZCCHC4, BEST3, PSMD6, ANKRD46, C6orf89, PAFAH2, MED4, ZKSCAN1,
LRRC59, TNPO1, LINGO1, CLPB, BIRC2, NUF2, TCTN3, NOC3L, MTF2, GTF2H2C_2, KCNH1, GPN1, CCDC121, GTF2H2C, GPAT3, SF3A3, DHRS13, ZNF76, ETS1, PRICKLE4, FRS3, PXT1, KCTD20, MAP2K3, ATG16L1,
FRA10AC1, RBIS, DEF6, SNX19, C1QBP, COL7A1, GTF2H2, HEXB, F3, DCP1A, CLU, VIM, AHCY, ZBTB38, S100A2, LRRC37A3, OMA1, DAB1, ARHGAP22, MAP4K5, ATL1, TGFBR2, GATAD2A, PSMF1, EXT1,
METTL5, NUAK1, PEX3, ADAT2, EIF2D, DDX18, CACUL1, U2AF2, ITGB3BP, EFCAB7, NSFL1C, P4HTM, PSMD9, HPD, STK17A, OPA1, MSANTD4, SEC14L1, DRG2, TRIB1, MRPS23, RTN4, RAB5IF, SNRPE, ATMIN,
EFTUD2, DNAAF19, ATP5MJ, SNX18, XTBD1, NOL11, HNRNPH1, TMEM222, CDC73, NIBAN2, ARL8B, COMMD2, PPP2CB, FAF2, CHD1L, FRG1, GTF2H3, EIF2B1, TMC7, STX18, SEC13, DIAPH1, UQCC6, ZNF593, C1orf232,
USP30, TRAPPC3, MAPK1IP1L, TDRD7, AARS2, ISG20, NDST1, ASB6, PPP1R11, FITM2, WDR11, WNT2B, KEAP1, PRPF18, AAR2, MKRN2, SSX2IP, SIK2, MTIF2, PDE2A, CLDN1, ROM1, EML3, PRNP, UTP23,
OXTR, SNX17, EIF2B4, SIK3, RARS1, DDX46, ITGB1, UCN2, CHMP4B, COL1A1, UBXN4, MAML2, CRABP2, PTPN1, GCLM, NDUFA12, MAPKAPK5, PRDM8, FNIP1, NRTN, PALLD, BNIP1, POLR3B, KIFC1, NAA16,
MTRF1, TDP2, ACOT13, GOSR2, RTRAF, MRPS31, CCDC59, RPS3A, CEP120, EHD2, LAPTM5, PCGF5, ZNF212, SRCIN1, DCTN1, PURB, OLFM2, ATG5, NOLC1, SLC25A45, KDM1A, TMEM41A, STAG1, RGS9, XXYLT1,
AMOTL1, STK40, SNAPC5, GPR39, INTS1, PARL, MICALL2, CD55, ADCK5, ALKBH2, SUDS3, IQCN, ERLIN1, SLC36A1, TRPC4AP, CFAP54, SPATA12, USP2, ATR, DMAP1, TRMO, NCBP3, UCHL5, RO60, TBC1D19,
MAP2, CPNE4, TAX1BP3, EMC6, NUS1, FBXO38, TFEB, RPS7, KCTD14, GTF3C3, PDRG1, LMNA, MRPL16, TNFRSF12A, RPP14, HTD2, TMED2, CMTR1, POLR2J3, KBTBD7, ZNF227, TAP2, RPL5, TXNRD1, NOTCH2NLA,
CSRNP1, FDXACB1, CFAP68, EIF1B, ZNF3, SELENOH, ERCC1, UTP3, TAGLN2, STX16, DCLRE1B, AP4B1, TTC4, COG2, RPL10A, TMEM144, SACK1G, CCDC88A, DPY19L4, MED17, FXYD2, TOMM6, NOTCH2NLC, TSSC4, EPC1,
CGRRF1, PSMD11, ANKRD40, CLTC, IPO4, UBA52, PHF19, SLC39A13, STAT3, CAPNS1, SPATA1, GNG5, NCOA3, HINT3, CAMKK1, H3-3B, TVP23B, VIRMA, RXRA, NUP54, IPO13, SH3RF2, B9D1, SKIC2, NELFE,
TATDN3, NSL1, SVIL, COMMD9, TM4SF19, MRPS16, SRP9, TSEN54, CASKIN2, SRSF11, RPL37, SLC24A1, INTS14, EPG5, GTF2H4, MRPL38, CWC25, DDX1, PHAX, UPK2, TNFRSF21, MAP1B, VGLL4, NECAP2, RNF7,
ANGEL1, LARP1, MRPS10, VARS1, STXBP3, CLUH, MRPL3, C17orf75, TYSND1, AQR, BECN1, MRPL17, HMGA1, WDR70, SAR1B, TRIP4, AZIN1, LRRC40, FAM228B, RBM19, NOTCH2, NDUFB7, USP15, SCFD1, PGAP3,
ERBB2, MRPL44, PKP3, CPSF1, NOTCH2NLB, PERP, NME1-NME2, NME1, TXNIP, SF3B6, SRXN1, GARS1, MRPL42, RBM45, MTMR4, RBM25, ADPRS, PSMC4, TOMM22, POLR2C, RC3H1, STK4, TAF1C, CATSPERG, ALKBH3,
NDUFS3, KBTBD4, PRKAB2, SRSF2, MFSD11, ATP8B3, POLR1H, SYNRG, SAAL1, PRR7, RHOF, RAB8A, UBALD1, VPS37B, PPIL1, MATCAP2, TACO1, ARL14EP, DSTYK, CRBN, NOB1, HM13, RSAD1, FCHSD2, BLOC1S5,
SSBP1, RERG, GOLGA5, KCNIP2, RPS20, TFAP2A, LMBRD1, VPS36, COIL, RRP9, PARP3, NUP153, SNAP47, RAD54L2, SLC25A28, WDR36, JMJD4, AHCYL1, GOSR1, KCNMA1, SMIM12, SLC25A32, DCAF13, THEM4, PPP2R5B,
GRIK4, SP140L, RTF2, SNRPB2, CAST, CDK5RAP3, DCAF10, RPS29, AXL, RNF141, ZNF512, ZNF554, CDCA7L, GORASP2, CUL7, SPRING1, RNFT2, SPATC1L, B4GALT5, ROCK2, RWDD1, SLC9A8, EMP3, API5, TUBA1C,
TMEM101, AP3S2, HSPA9, ACADVL, OSBPL7, VEZT, FGD6, KANSL3, USPL1, HMGB1, OSMR, TAMM41, U2SURP, ZER1, SARS2, MRPS12, ERI3, HSPE1-MOB4, HSPE1, HSPD1, UBE4A, MIEN1, EIF3G, SLC25A51, PCOTH,
MIPEP, MLEC, PARK7, ZNF609, TBC1D22A, PRMT9, RAPGEF3, METTL9, PSAP, SMCO4, RPAP3, VTA1, NMBR, SAMD4B, TRAF6, RAG1, NR2C1, CFAP251, INKA2, DDX20, POLR3E, CEP135, MYL6B, GAB2, DISC1,
IPPK, NOL7, PSMD3, CALHM3, RBSN, ADGRG1, WDR45, ATAD2B, RUVBL1, RGPD8, RGPD6, RGPD5, CCR7, SRGAP1, YTHDF2, F13A1, ERBB3, KRT16, MANBAL, PYROXD1, YARS1, S100PBP, ARK2N, MRPS15, GLO1,
STAU1, DDX27, LSG1, ARPC3, PLEKHM3, R3HCC1, TAF9, RAD17, AK6, MCOLN1, TSFM, ORMDL3, COMMD1, TSEN15, ZSCAN9, CCT4, TRIAP1, RAB18, MAPK14, DYNLL1, NLE1, ALG10B, DLX4, DNAJC24, DCDC1,
MRPL58, SRSF9, SLC44A1, TOR4A, NSUN4, ZW10, BACH1, ERLEC1, ASB3, GSTP1, CNEP1R1, BOD1L1, MAP3K13, FEM1A, PPP6C, RPLP0, ZNF425, ZNF398, SLC33A1, PDAP1, BUD31, TEFM, DNPH1, CCDC124, RBM7,
DR1, C11orf71, CDK5RAP1, TAS1R1, NOL9, PARPBP, NUP37, DTWD2, SEC24A, PHLDA1, TTC33, BLMH, MRPL21, IGHMBP2, CACNB3, ZNF219, FMNL3, VCPKMT, TSLIG3B, DYNC2H1, CCNL1, ARRDC2, SGMS2, GFM1, PSORS1C1,
PIGC, DST, BEND6, ETFDH, C4orf46, EIF2B3, SLC37A4, KIF15, KIAA1143, FAF1, HUS1, INO80B, RLF, PRRG2, NOSIP, C15orf40, BUD13, TIGD6, HMGXB3, ST3GAL5, PRKAB1, IL15RA, TMEM242, MNAT1, PHTF1,
CIPC, HADHB, HADHA, ZNF235, MDFI, RRP15, CD8A, AGAP11, MAP1LC3C, SAP30BP, RECQL5, WRAP53, TP53, CTNNBL1, SH3GLB1, DUSP23, BOD1, PTK6, SSR3, PPP6R1, FAM50B, UBC, FBXW8, MRPL34, APTX,
VPS33A, STEAP1, ADRM1, MRPS5, TP53I3, CALR3, C19orf44, MAFA, CNIH1, ARHGEF12, HOMER3, CLTB, CELF1, LRP12, RRM1, ACAD9, TSPAN10, NPLOC4, VPS18, RIC8B, GPR3, UBE4B, GSTA4, CYCS, SH3GL1,
UCKL1, MMAA, EDEM2, NDUFC2-KCTD14, NDUFC2, RBM15B, PSMD12, OTUD7B, TOR2A, LPIN3, TPR, ODR4, GLIPR1L2, FAM91A1, SSBP2, SPATA20, PDE4A, GSE1, METAP1, MRPS18A, LAMTOR5, SFR1, PPP4R3B, TM7SF3, TRNAU1AP,
ROR1, CILK1, RABGGTB, LMTK2, TAF13, DHDDS, TMEM167B, WDR59, CUEDC2, ABT1, STAM2, VPS29, SRFBP1, RAD9B, MTCH1, MT2A, NR1H3, NDUFAB1, ACP2, STARD10, VDAC2, GBA1, PPCDC, BOLA3, NRAS,
RPL26L1, HOXB5, ZNF860, OSBPL10, STOML2, STAT1, RWDD3, NCBP2AS2, NCBP2, ZMPSTE24, HAUS5, ZNF25, SRPRA, FAM8A1, TNFAIP1, IFT20, TOR1AIP1, SLC39A3, RRP1, PCBP2, P4HA1, DDX47, C1orf74, FBXO43, SRSF4,
NUP85, GSPT1, CIAO3, OVCA2, BBS1, TRMT44, ACOX3, TTLL11, LOC101928764, VMA12, POLDIP2, HS1BP3, STIM1, GPAM, UPP1, LYSMD3, ACCS, CSTPP1, CD63, ZNF354A, B3GAT2, TFPI2, POLR1F, MPP3, COPS8,
PFKFB3, FOXJ3, MAP1LC3B, FBXO31, KCTD18, CACTIN, SPTBN5, NDUFAF6, MYL5, ATP5ME, DYNC2I1, RRAS, FRAT1, FKBP1A, SYT17, CEP126, IQCH, AAGAB, RPIA, FANCI, FAM149B1, ECD, RPS6KB2, SP6, PSMD14,
IFT56, IST1, ERCC5, ABCA3, SPECC1, TAF3, PLD3, C19orf47, WDR38, ENKUR, MAP2K7, UBE2F, TEAD1, KATNBL1, YIPF2, TIMM29, RAPGEF2, RIN1, EEF2K, SNRPC, TSN, DPP8, TM9SF1, UNC13D, NFX1,
PLEKHG4, WDR25, WARS1, INTS4, SLC67A1, ATAD5, GEM, PRDX1, MPHOSPH10, MCEE, SLC25A3, SPOCD1, SLC35B1, SLC9B1, POU2F2, TFRC, CAMTA1, NDUFS7, INTS12, GSTCD, RBBP5, DPP9, YTHDC2, NEDD1, EIPR1,
FAM3C, TMEM205, CCDC159, BRF2, TCAF2, STAG2, SLC35A3, EPN2, NDUFV1, VPS11, MED13, PXN, NSA2, GFM2, UCHL3, COMMD6, TRDMT1, LNPEP, RDH5, ZNF251, TIMMDC1, AP5B1, NUDT15, CCNC, COL12A1,
HS3ST1, TSLIG3C, TRIM46, KRTCAP2, ADRA1B, ARL4A, AP5S1, AADAT, B3GALNT2, CAB39, ATP6V0D1, NAF1, TUBB2A, APPL2, FAM133B, CTNNA1, THUMPD3, CSTF1, AURKA, ZNF335, KBTBD6, SNRPB, MATN2, PRPF6, EIF5,
ARF4, ZBTB45, ELL2, CARMIL1, UNK, KDM2A, RNF14, NCEH1, CENPS-CORT, CENPS, SSNA1, FANCD2, ANAPC2, CNOT6, THEM6, SEC62, G6PC3, UBFD1, EARS2, FAAP20, POLR3F, DZANK1, C1D, RRS1, MND1,
CCDC144A, MED20, BYSL, WDR41, CUL9, AURKAIP1, RHBDF1, RHOT2, ZNF165, PCMT1, SLX9, YKT6, ZNF594, ABR, PSTK, ESR2, CYB561D1, ZNF638, SPG11, MRPS18C, HELQ, TRMU, CYFIP1, LDAH, DCUN1D5,
ZNF576, IRGQ, TIMM22, DPH7, UQCC2, IL6R, ZNG1E, PDS5A, FAM227B, DTWD1, VPS72, SERINC3, IPO9, DNAAF11, OXR1, PUM3, AKIRIN1, NMNAT1, LZIC, GRPEL2, ARB2A, FABP6, SLC30A5, CCDC83, ADGRL1,
RPL27, B3GAT3, SART1, MYO18A, MYLIP, EXOG, CALM2, GATB, LOC388282, NDUFAF4, KLHL32, TMEM65, TFAM, DGAT1, BCL2L1, MTHFD2L, TMEM179B, SLC30A6, SMIM8, GNAI2, PAIP2, LPCAT3, ANKRD39, USP1, TFB2M
